Autosomal Recessive Retinitis Pigmentosa
Homo sapiens, Harmonizome dataset DisGeNET Gene-Disease Associations

Link: https://www.disgenet.org/browser/0/1/0/C0339526
Set type: disease
Association: gene-disease associations curated from genetic association studies
Measurement: genetic association by data aggregation from genome-wide association and other genetic association studies

Genes (80):
- MFRP (membrane frizzled-related protein)
- DHDDS (dehydrodolichyl diphosphate synthase subunit)
- RIMS1 (regulating synaptic membrane exocytosis 1)
- MERTK (MER proto-oncogene, tyrosine kinase)
- ELOVL5 (ELOVL fatty acid elongase 5)
- RAX2 (retina and anterior neural fold homeobox 2)
- RP1 (RP1 axonemal microtubule associated)
- USH2A (usherin)
- POC5 (POC5 centriolar protein)
- RPE65 (retinoid isomerohydrolase RPE65)
- CDHR1 (cadherin related family member 1)
- TENT5A (terminal nucleotidyltransferase 5A)
- PRPH (peripherin)
- RPE (ribulose-5-phosphate-3-epimerase)
- RDH12 (retinol dehydrogenase 12)
- MPP4 (MAGUK p55 scaffold protein 4)
- PHGDH (phosphoglycerate dehydrogenase)
- PRCD (photoreceptor disc component)
- ZNF513 (zinc finger protein 513)
- EYS (EGF-like photoreceptor maintenance factor)
- RCVRN (recoverin)
- NRL (neural retina leucine zipper)
- SAMD7 (sterile alpha motif domain containing 7)
- ABCG2 (ATP binding cassette subfamily G member 2 (JR blood group))
- PDE6B (phosphodiesterase 6B)
- NR2E3 (nuclear receptor subfamily 2 group E member 3)
- ADGRV1 (adhesion G protein-coupled receptor V1)
- ELOVL4 (ELOVL fatty acid elongase 4)
- NEUROD1 (neuronal differentiation 1)
- CRX (cone-rod homeobox)
- RHO (rhodopsin)
- PDC (phosducin)
- ALDH7A1 (aldehyde dehydrogenase 7 family member A1)
- ZNF408 (zinc finger protein 408)
- HKDC1 (hexokinase domain containing 1)
- BBS1 (Bardet-Biedl syndrome 1)
- SLC7A14 (solute carrier family 7 member 14)
- CFAP410 (cilia and flagella associated protein 410)
- WDR17 (WD repeat domain 17)
- CLCC1 (chloride channel CLIC like 1)
- LGSN (lengsin, lens protein with glutamine synthetase domain)
- LRAT (lecithin retinol acyltransferase)
- PCARE (photoreceptor cilium actin regulator)
- ABHD12 (abhydrolase domain containing 12, lysophospholipase)
- CRB1 (crumbs cell polarity complex component 1)
- C1QTNF5 (C1q and TNF related 5)
- LCA5 (lebercilin LCA5)
- WDR19 (WD repeat domain 19)
- CNGA1 (cyclic nucleotide gated channel subunit alpha 1)
- TUB (TUB bipartite transcription factor)
- USH1C (USH1 protein network component harmonin)
- IDH3A (isocitrate dehydrogenase (NAD(+)) 3 catalytic subunit alpha)
- CNGB1 (cyclic nucleotide gated channel subunit beta 1)
- RPGR (retinitis pigmentosa GTPase regulator)
- PDE6C (phosphodiesterase 6C)
- RP1L1 (RP1 like 1)
- BBS2 (Bardet-Biedl syndrome 2)
- TULP1 (TUB like protein 1)
- ABCA4 (ATP binding cassette subfamily A member 4)
- SMAP1 (small ArfGAP 1)
- NMNAT1 (nicotinamide nucleotide adenylyltransferase 1)
- SP4 (Sp4 transcription factor)
- REEP6 (receptor accessory protein 6)
- MAK (male germ cell associated kinase)
- ROM1 (retinal outer segment membrane protein 1)
- SAMD11 (sterile alpha motif domain containing 11)
- CRB2 (crumbs cell polarity complex component 2)
- CLRN1 (clarin 1)
- CERKL (CERK like autophagy regulator)
- TAAR5 (trace amine associated receptor 5)
- MDH1 (malate dehydrogenase 1)
- FAM161A (FAM161 centrosomal protein A)
- POMGNT1 (protein O-linked mannose N-acetylglucosaminyltransferase 1 (beta 1,2-))
- RBP3 (retinol binding protein 3)
- GRB10 (growth factor receptor bound protein 10)
- IDH3B (isocitrate dehydrogenase (NAD(+)) 3 non-catalytic subunit beta)
- AGBL5 (AGBL carboxypeptidase 5)
- ERG (ETS transcription factor ERG)
- RLBP1 (retinaldehyde binding protein 1)
- PDE6A (phosphodiesterase 6A)
